Organism: Homo sapiens
Source: Harmonizome
Sets of proteins targeted by drugs by data aggregation

## VANUCIZUMAB
Genes: ANGPT2, VEGFA

## 9-PHENANTHROL
A phenanthrol that has formula C14H10O. (Chemical Entities of Biological Interest Ontology, CHEBI_28820)
Genes: TRPM4

## WHI-P131
Genes: JAK3

## BILOBALIDE
A terpenoid trilactone found in extracts of Ginkgo biloba. (Chemical Entities of Biological Interest Ontology, CHEBI_3103)
Genes: GLRB, GLRA2, GLRA1

## PAEONOL
A methoxybenzene that has formula C9H10O3. (Chemical Entities of Biological Interest Ontology, CHEBI_69581)
Genes: HPGD, CYP3A4

## CHEMBL:CHEMBL1606
Genes: PPARD, ATXN2, IDH1, AR

## [3H]NELIVAPTAN
Genes: AVPR1B

## CHEMBL:CHEMBL241813
Genes: ALOX15

## ML354
Genes: F2RL3

## PICIBANIL
Genes: CD80, FCGR3B, PLG, FCGR3A, TNF

## DARGLITAZONE
Genes: NFE2L2

## ECOPIPAM HYDROCHLORIDE
Genes: DRD5, DRD1

## J-113397
Genes: OPRL1

## ML162
Genes: GPX4

## CHEMBL:CHEMBL2002849
Genes: HTT, BAZ2B, KDM4A, GMNN

## HUMAN C1-ESTERASE INHIBITOR
Genes: F12, C1S, KLKB1, F11

## L-826266
Genes: PTGER3

## PHENYLHYDRAZINE
A phenylhydrazine that is the monophenyl derivative of hydrazine. (Chemical Entities of Biological Interest Ontology, CHEBI_27924)
Genes: IDO1, VDR

## ROBALZOTAN
Genes: HTR1A

## HIV-1 MATRIX PROTEIN P17
Genes: CXCR2

## BEKM-1
Genes: KCNH2

## ML398
Genes: DRD4

## SEMAPIMOD
Genes: HSP90B1, MAPK13, MAPK12, MAPK14, MAPK11, RAF1

## CLOPROSTENOL
Genes: PTGER3, PTGFR, PTGER1, PTGDR, TBXA2R

## C3A RECEPTOR AGONIST
Genes: C3AR1

## ICARITIN
Genes: ESR1

## SAR-407899
Genes: ROCK1, ROCK2

## BAICALIN
The glycosyloxyflavone which is the 7-O-glucuronide of baicalein. (Chemical Entities of Biological Interest Ontology, CHEBI_2981)
Genes: CGAS

## HYPOXANTHINE
A purine nucleobase that consists of purine bearing an oxo substituent at position 6. (Chemical Entities of Biological Interest Ontology, CHEBI_17368)
Genes: XDH, MYC, BCL2

## APAMIN
Genes: KCNN2, KCNN1


Collection: DGIdb Drug Targets 2026
